NDUFA3
Homo sapiens, miEAA, NPInter mature

microRNAs (9):
- hsa-miR-1197
- hsa-miR-149-3p
- hsa-miR-181b-3p
- hsa-miR-3181
- hsa-miR-3199
- hsa-miR-524-3p
- hsa-miR-525-3p
- hsa-miR-526b-3p
- hsa-miR-637
